GO term: mitotic sister chromatid biorientation
Species: Nakaseomyces glabratus CBS 138
Database: Gene Ontology annotations
Description: The mitotic cell cycle process in which sister chromatids establish stable, end-on attachments to the plus ends of microtubules emanating from opposite spindle poles, oriented such that separation can proceed. This is the final step in metaphase plate congression.
Identifier: GO:1990758
Parent terms: is a sister chromatid biorientation; is a attachment of mitotic spindle microtubules to kinetochore
Aspect: biological process
Evidence codes: IEA electronic annotation

Genes annotated directly: acts upstream of or within, IEA (6):
- CAGL0E05720g
- CAGL0I07029g
- CAGL0I08899g
- HHT1 (histone H3)
- HHT2 (histone H3)
- HHT3
